GO term: calcium activated phosphatidylserine scrambling
Species: Sus scrofa
Database: Gene Ontology annotations
Description: The movement of a population of phosphatidylserine molecules from one leaflet of the plasma membrane bilayer to the opposite leaflet as a result of a calcium stimulus.
Identifier: GO:0061589
Parent terms: is a calcium activated phospholipid scrambling
Aspect: biological process
Evidence codes: IEA electronic annotation

Genes annotated directly (1):
- PLSCR4 (phospholipid scramblase 4): involved in, IEA
